layer 2 of InsCx
Mus musculus, Enrichr library Allen Brain Atlas

Set type: genes expressed above or below the brain average in a brain structure
Resource: http://www.brain-map.org/

Up-regulated or higher (301):
Snx18, Gsdma, Lrfn3, Bmp1, Fam120c, Egr4, Laptm5, C1ORF185, Rassf7, Sh3gl3, Fam171a2, Usp10, Ms4a13, Eipr1, Mctp1, Nvl, Secisbp2l, Slc16a5, Zfp830, Zbtb2, Htr5a, Itga2b, Tnnc1, Tmem54, CYP2C9,
Susd5, Spag11b, Sbno1, Adgrl2, Cask, Actr2, Sox9, Atxn7l3b, Itga11, Timm17a, Gbp5, Plaur, Afap1l1, Cytip, Pkdrej, Htr2a, Chic2, Ralbp1, Dact2, Ndst2, Ubqlnl, Prr15l, Rad51c, Spaca1, Muc15,
Dnajb8, Vkorc1l1, CXORF65, Tfec, Lgals12, Cidea, Upf3b, Fbxl2, ZNF595, Vsig2, Gpr68, Dpy19l1, Tlx2, Zbtb39, Hes1, Spink1, C17ORF89, Polr2c, Rapgef6, Tmem120b, Llph, Uxt, Klk9, Blm, Fbxo42,
Wwc1, Ppm1k, Zfp524, Fcer2a, Ankrd34a, Mrpl27, Gpr62, Clnk, Ctnnd2, Naa16, Ambp, Ccdc116, Rufy4, Slc16a8, Efna4, Hint2, Gadl1, Cngb3, Hoxb2, Xrcc3, Plk4, Six1, Gask1a, Usp16, Tmc2,
Vwa2, Ftmt, Pex5, Lyzl1, Zmynd15, Sart1, Abcb11, Ctdp1, Spaca3, Ttll1, Psma8, Hoxc12, OR7C1, Pdss2, Figla, Mst1, Aipl1, Ptrh1, Kiss1, Pakap, Sox18, Zscan21, Dpp4, OR1L6, Bpi,
Tgm6, Or10s1, Ppp1r3c, Trp53inp1, Mtx2, Rag1, Asb7, Sumo1, Fgl1, Fjx1, Hoxa3, Rbm18, Tmem52, Diablo, Smyd1, Smyd3, Lins1, Acvr2b, H13, Pars2, Bak1, Ccl5, Crls1, Ipo13, Disc1,
Arl5c, Hnf1a, Zfp697, Btnl2, Hilpda, Ces5a, Ankrd1, Pcdhb4, Dynlt4, Il17a, Kctd11, Dut, Nr5a1, Rhag, Arhgap45, Alas2, Ehf, Or8d4, E4f1, Grpr, Plaat5, Synpo2l, Adamts9, Alg6, Fuca2,
Pcdhb14, Negr1, B4galt6, Prss16, Nlrp9b, Tlr2, Nt5c, Slc6a19, Fbf1, ZNF778, Rbm11, Klhl31, Ptpn1, C10ORF90, Cib1, Rxrg, Cyth4, Cdyl2, Dolpp1, LOC102723545, Ehbp1, Lrrc30, C20ORF173, Ints7, Ciao2a,
Rps27l, Tmprss15, S100g, Hexd, Pcna, Yy1, Tmem175, Thra, C4ORF26, Ptbp1, Glod5, Spata22, Dusp23, Aco1, Gipc1, Fancg, Pnrc1, Otx1, Cyp1a1, Ahrr, Traf4, SLC22A24, Tshb, Mgat5b, Asxl3, Krt20,
Klk5, Kel, Ube2e1, Mixl1, Lipt1, Clec7a, Rab9, Dyrk1a, Padi4, Mrm3, Ptprh, Rnf183, Dnmbp, Cpa5, Bok, Il1a, Dedd, Adck1, Myl4, Ppm1g, Otud6a, Fzd10, Hes5, Dbx2, Samd4b,
Abcc9, Golga4, Aga, Pnlip, Evi2b, Dhrs3, Mep1a, Trip13, Polr2k, Arhgap19, Il18r1, Wdr74, Ankra2, Hmbs, Cwh43, Rdh12, Igsf1, Snai3, Nectin3, Pcsk9, Ankrd60, Pld4, Yars2, Tmod4, Aurkc,
Cdh10, Hspa1l, Paox, C2ORF73, Zbtb34, Rapsn, Wdr33, Bard1, Slc35f2, Msln, Pak5, Ccin, Cd300lf, Rsph4a, Zfp507, Pcdhb5, Cd300ld, Dkk2, Dtymk, Dpep2, Lmln, Gngt1, Slc22a14, Pyy, MORC2

Down-regulated or lower (300):
Aatk Abat Abca2 Acadl Adcyap1r1 Adipor2 Agtr2 Akap12 Amigo2 Amy2b Ankrd55 Apeh Arhgap12 Arhgef10 Arhgef40 Aspa Atad5 Atp13a4 Atp13a5 Atp7b Auh B3galt5 Bcan Bend6 C16ORF54
C16ORF62 C18ORF8 C1ql2 C20ORF96 Ca2 Cachd1 Cat Ccnd3 Cd9 Cdhr4 Cdk5 Cept1 Chchd1 Chrm5 CLCA4 Clcn7 Clic6 Cmtm5 Col4a5 Coq7 Cpt1a Crebl2 Cryab Cryba4 Csf1
Csrp1 Cstb Cyp26b1 Daam2 Dcn Ddx55 Degs1 Dennd4b Depdc7 Dip2a Dlec1 Dlk1 Dnajb7 Dnpep Dpysl3 Dpysl5 Dsg3 Ece2 Eif1b Elf2 Elof1 Elovl6 Endod1 Entrep1 Fads6
Fancc Fes Fgf9 Fgfr1 Fgfr2 Fnta Foxl1 Fzd6 Fzd8 G6pdx Gab1 Galr1 Gast Gatm Ghr Ghrh Gjb6 Gjc3 Glp1r Glra2 Gltp Glul Gnb3 Gnrhr Gramd2b
Grb10 Gsn Hcn2 Hcrtr1 Hjurp Hmga1 Hormad1 Hs6st2 Ift70b Igf2 Igsf10 Immp2l Iqsec1 Isca2 Isyna1 Itga2 Itgb1bp1 Itih3 Jam3 Kbtbd2 Kcnj10 Kcnj13 Kcnj16 Klf2 Klf7
Klk6 Laptm4a Ldlr Lgals2 Lgi4 Llgl1 Lmx1b Lrig1 Lrpprc Lrrc3c Ltbp3 Lvrn Mad1l1 MAGEA11 Maged2 Magel2 Map2k6 Map4k2 Mapk15 Mcam Med18 Mettl21a Mex3c Mier1 Mill2
Mki67 Mkrn3 Mmp15 Mobp Mog Mogat1 Msto1 Mag Mthfd1 Mtm1 Mtrr Myl6b Myl9 Nbas Ndrg1 Ndufs8 Nek1 Neu4 Nrf1 Nfe2l3 Nipal4 Nol7 Nr1h3 Nrbp1 Nsmaf
Odad1 Odf1 Olig1 Opalin Optn Or4n5 Or51s1 Orc3 Osbpl7 Osbpl9 P2rx6 P4hb Pacs2 Pank2 Panx2 Pard6g Parp2 Pcbp4 Pdlim2 Phf20 Phldb2 Pigh Pkd2l1 Pla2g7 Pld5
Plekhg2 Plekhg3 Plekhh1 Plxnb3 Pnkd Pno1 Prdx1 Mbp Prkra Prr18 Ptch1 Ptgds Pmp22 Rab20 Rarres2 Rasgrp3 Rcan3 Rec8 Rnf13 Rpgr Rpl19 Rps11 Rps15a S100a16 Saxo6
Sdr39u1 Selenop Sema4g Sema6d Septin4 SERPINB1 Serpind1 Sh3bgrl2 Shd Six3 Slc10a4 Slc12a2 Slc17a6 Slc25a34 Slc25a39 Slc38a4 Slc44a1 Slc4a2 Slc4a9 Rft1 Smarcd2 Sncg Sntb1 Sox10 Sp1
Sparc Spesp1 Spink8 Spint1 Spopl St8sia4 Stard9 Steap2 Stk33 Suox Tacr3 TAS2R60 Tbkbp1 Tead1 Tektl1 Tespa1 Tex11 Tie1 Tmem212 Tpcn2 Trim28 Trim56 Tspan2 Tspan6 TSSK1B
Ttk Ttyh2 Txnrd1 Tymp Ubxn7 Ugt8a Unc5b Upf2 Upk3b Urod Usp40 Vsig10 Vwce Vwf Wbp2nl Wnt2b Wscd1 Zc3h12c Zcchc12 Zfp30 Zfp423 ZNF502 ZNF566 ZNF688 ZNF726
